# ventral spinal cord development

Organism: Bos taurus
Source: Gene Ontology annotations
Aspect: biological process
Evidence codes: IEA electronic annotation

The process whose specific outcome is the progression of the ventral region of the spinal cord over time, from its formation to the mature structure. The neurons of the ventral region of the mature spinal cord participate in motor output.

Genes annotated directly (2):
- RELN (reelin): involved in, IEA
- VSTM5 (V-set and transmembrane domain containing 5): involved in, IEA

Further genes annotated to more specific terms (5):
- A0A3Q1M683
- TBX20 (T-box transcription factor 20)
- MNX1 (motor neuron and pancreas homeobox 1)
- LMO4 (LIM domain only 4)
- ASCL1 (achaete-scute family bHLH transcription factor 1)

Identifier: GO:0021517
Parent terms: is a animal gross anatomical part developmental process; part of spinal cord development
Child terms with annotated genes: ventral spinal cord interneuron differentiation (1); spinal cord motor neuron differentiation (4)
